# Meier-Gorlin syndrome 2

Organism: Rattus norvegicus
Source: Rat Genome Database disease ontology annotations
Evidence codes: ISO sequence orthology

A Meier-Gorlin syndrome that has material basis in homozygous or compound heterozygous mutation in the ORC4 gene on chromosome 2q23.

Genes annotated directly (1):
- Orc4 (origin recognition complex, subunit 4): ISO from OMIM; ISO from ClinVar PMID:18414213

Identifier: DOID:0080513
Synonyms: MGORS2; ORC4-related condition; ORC4-RELATED DISORDERS
Parent terms: is a autosomal recessive disease; is a Meier-Gorlin syndrome
